Set: agk
Organism: Homo sapiens
Source: Harmonizome dataset GeneRIF Biological Term Annotations
Set type: biological term
Association: gene-biological term associations from literature-supported statements describing functions of genes
Measurement: association by literature curation
acylglycerol kinase. The protein encoded by this gene is a mitochondrial membrane protein involved in lipid and glycerolipid metabolism. The encoded protein is a lipid kinase that catalyzes the formation of phosphatidic and lysophosphatidic acids. Defects in this gene have been associated with mitochondrial DNA depletion syndrome 10. [provided by RefSeq, Feb 2012] (NCBI Entrez Gene Database, 55750)

Genes (4):
AGK FOXO1 JAK2 STAT3
